prostatic urethra
Homo sapiens, Harmonizome dataset TISSUES Text-mining Tissue Protein Expression Evidence Scores

The prostatic part of the male urethra, about 2.5 cm in length, that traverses the prostate; it includes the seminal colliculus, and the ejaculatory and prostatic ducts open into it. (BRENDA Tissue and Enzyme Source Ontology, BTO_0003163)

Set type: tissue
Association: protein-tissue associations from automated text-mining of biomedical literature
Measurement: association by text-mining

Genes (44):
KLK3, ACP3, AMACR, ADRA1A, SERPINB3, KRT20, KRT7, CDX2, TMX1, ADRA1D, ZNF135, PDE1C, PDE5A, MVD, ATG4C, ACOT13, TAC3, ESR2, PDE1A, S100A1, CYS1, SP8, ME2, EHMT1, TP53INP1,
ENO2, B4GALT5, HPD, CDX1, LIF, CILK1, GATA3, ADRA1B, BCR, CASK, VIP, CDIPT, ESR1, P2RX2, TACR2, EDNRA, STAT5B, AR, PFN1
